microRNA set: vesicle docking (GO:0048278)
Species: Rattus norvegicus
Database: miEAA, GO Annotations indirect mature

microRNAs (6):
rno-miR-24-3p, rno-miR-298-5p, rno-miR-29a-3p, rno-miR-29b-3p, rno-miR-29c-3p, rno-miR-497-5p
